Organism: Homo sapiens
Source: Harmonizome dataset MW Enzyme Metabolite Associations
Set type: metabolite
Association: protein-metabolite associations from low-throughput or high-throughput metabolomics studies
Measurement: association by data aggregation

Genes (38):
IDH3B, KYAT3, AGXT, IDH3A, PLOD1, PLOD3, TET1, KDM2A, ALDH3A2, OGDH, PSAT1, IDH1, KYAT1, TMLHE, BCAT2, BBOX1, IDH3G, DLST, KDM2B, L2HGDH, DPAGT1, TAT, PLOD2, ALDH2, OAT,
AASS, GOT1, GOT2, P4HA3, IDH2, AADAT, DLD, ABAT, BCAT1, GLUD1, AGXT2, ALDH1B1, GPT2

Set: Oxoglutaric acid
Link: https://www.kegg.jp/entry/C00026
